GO term: regulation of mast cell chemotaxis
Species: Rattus norvegicus
Database: Gene Ontology annotations
Description: Any process that modulates the rate, frequency or extent of mast cell chemotaxis. Mast cell chemotaxis is the movement of a mast cell in response to an external stimulus.
Identifier: GO:0060753
Parent terms: is a regulation of leukocyte chemotaxis
Regulates: regulates mast cell chemotaxis
Child terms with annotated genes: positive regulation of mast cell chemotaxis (7); negative regulation of mast cell chemotaxis (1)
Aspect: biological process
Evidence codes: IEA electronic annotation; ISO sequence orthology

Genes annotated directly (1):
- Rac2 (Rac family small GTPase 2): involved in, IEA; ISO

Further genes annotated to more specific terms (8):
Vegfa Pgf Swap70 Vegfd Rin3 Vegfc Ccl5 Vegfb
